G2P Eye panel (part 4 of 4)
Homo sapiens, Gene2Phenotype (EMBL-EBI)

Genes, continued:
- PUF60: PUF60-related Verheij syndrome (definitive, monoallelic autosomal, loss of function) PMID:27804958
- PXDN: PXDN-related anterior segment dysgenesis with sclerocornea (strong, biallelic autosomal, loss of function) PMID:21907015
- RAB18: RAB18-related Warburg micro syndrome (definitive, biallelic autosomal, loss of function) PMID:21473985
- RAB28: RAB28-related cone-rod dystrophy (definitive, biallelic autosomal, loss of function) PMID:28388261
- RAB3GAP1: RAB3GAP1-related Warburg micro syndrome (definitive, biallelic autosomal, loss of function) PMID:15216543
- RAB3GAP2: RAB3GAP2-related Martsolf syndrome (definitive, biallelic autosomal, loss of function) PMID:16532399
- RARB (retinoic acid receptor beta): RARB-related microphthalmia syndromic (definitive, biallelic autosomal, loss of function) PMID:24075189; RARB-related microphthalmia syndromic (definitive, monoallelic autosomal, gain of function) PMID:27120018
- RAX: RAX-related microphthalmia isolated (definitive, biallelic autosomal, loss of function) PMID:18783408; RAX-related ocular coloboma (limited, biallelic autosomal, undetermined) PMID:28831107
- RAX2: RAX2-related cone-rod dystrophy (strong, monoallelic autosomal, undetermined) PMID:25789692; RAX2-related retinitis pigmentosa (definitive, biallelic autosomal, loss of function) PMID:30377383
- RB1: RB1-related retinoblastoma (definitive, monoallelic autosomal, loss of function) PMID:2594029
- RBP3: RBP3-related retinitis pigmentosa (strong, biallelic autosomal, loss of function) PMID:25766589
- RBP4: RBP4-related microphthalmia, isolated, with coloboma (strong, monoallelic autosomal, dominant negative) PMID:25910211; RBP4-related retinal dystrophy, iris coloboma, and comedogenic acne syndrome (definitive, biallelic autosomal, loss of function) PMID:23189188
- RCBTB1: RCBTB1-related familial exudative vitreoretinopathy (limited, monoallelic autosomal, undetermined) PMID:26908610; RCBTB1-related retinal dystrophy with or without extraocular anomalies (strong, biallelic autosomal, loss of function) PMID:27608171
- RD3: RD3-related Leber congenital amaurosis (definitive, biallelic autosomal, loss of function) PMID:23308101
- RDH11: RDH11-related retinal dystrophy, juvenile cataracts, and short stature syndrome (limited, biallelic autosomal, loss of function) PMID:24916380
- RDH12: RDH12-related Leber congenital amaurosis  (definitive, biallelic autosomal, loss of function) PMID:15258582
- RDH5: RDH5-related fundus albipunctatus (definitive, biallelic autosomal, loss of function) PMID:25820994
- RECQL4: RECQL4-related Rothmund-Thomson syndrome (definitive, biallelic autosomal, loss of function) PMID:10319867
- REEP6: REEP6-related retinitis pigmentosa (definitive, biallelic autosomal, loss of function) PMID:27889058
- REV3L: REV3L-related Moebius syndrome (limited, monoallelic autosomal, undetermined) PMID:26068067
- RGR: RGR-related retinitis pigmentosa (limited, monoallelic autosomal, loss of function) PMID:27748892
- RGS9: RGS9-related bradyopsia (definitive, biallelic autosomal, loss of function) PMID:14702087
- RGS9BP: RGS9BP-related bradyopsia (definitive, biallelic autosomal, loss of function) PMID:19818506
- RHO: RHO-related night blindness, congenital stationary (definitive, monoallelic autosomal, undetermined) PMID:9888392; RHO-related retinitis pigmentosa (definitive, biallelic autosomal, loss of function) PMID:1303237; RHO-related retinitis pigmentosa (definitive, monoallelic autosomal, dominant negative) PMID:37712069
- RIC1: RIC1-related syndromic congenital cataract (limited, biallelic autosomal, undetermined) PMID:27878435
- RIGI: RIGI-related Singleton-Merten syndrome (limited, monoallelic autosomal, undetermined) PMID:25620203
- RIMS1: RIMS1-related cone-rod dystrophy (limited, monoallelic autosomal, undetermined) PMID:12659814
- RIMS2 (regulating synaptic membrane exocytosis 2): RIMS2-related syndromic congenital cone-rod synaptic disease (strong, biallelic autosomal, loss of function) PMID:32470375
- RLBP1: RLBP1-related Bothnia retinal dystrophy (definitive, biallelic autosomal, undetermined) PMID:10102298; RLBP1-related Newfoundland rod-cone dystrophy (strong, biallelic autosomal, loss of function) PMID:11868161
- RNLS: RNLS-related congenital cataract (limited, biallelic autosomal, undetermined) PMID:22935719
- ROBO3: ROBO3-related familial horizontal gaze palsy with progressive scoliosis (definitive, biallelic autosomal, loss of function) PMID:15105459
- RP1: RP1-related retinitis pigmentosa (definitive, biallelic autosomal, loss of function) PMID:10391211
- RP1L1: RP1L1-related occult macular dystrophy (definitive, monoallelic autosomal, undetermined) PMID:20826268; RP1L1-related cone dystrophy (limited, biallelic autosomal, undetermined) PMID:25692141; RP1L1-related retinitis pigmentosa (definitive, biallelic autosomal, loss of function) PMID:25324289
- RP2: RP2-related retinitis pigmentosa (definitive, monoallelic X hemizygous, loss of function) PMID:9697692
- RP9: RP9-related retinitis pigmentosa (strong, monoallelic autosomal, undetermined) PMID:16799052
- RPE65: RPE65-related Leber congenital amaurosis (definitive, biallelic autosomal, loss of function) PMID:9326927; RPE65-related retinitis pigmentosa (definitive, biallelic autosomal, undetermined) PMID:9501220; RPE65-related retinal dystrophy (definitive, monoallelic autosomal, undetermined) PMID:27307694
- RPGR (retinitis pigmentosa GTPase regulator): RPGR-related retinitis pigmentosa (definitive, monoallelic X hemizygous, loss of function) PMID:8673101; RPGR-related macular degeneration, atrophic (limited, monoallelic X hemizygous, undetermined) PMID:12160730
- RPGRIP1: RPGRIP1-related Leber congenital amaurosis (definitive, biallelic autosomal, loss of function) PMID:11528500; RPGRIP1-related retinal dystrophy (definitive, biallelic autosomal, loss of function) PMID:12920076
- RPGRIP1L: RPGRIP1L-related Meckel syndrome (definitive, biallelic autosomal, loss of function) PMID:17558409
- RPIA: RPIA-related ribose 5-phosphate isomerase deficiency (strong, biallelic autosomal, loss of function) PMID:28801340
- RRAGA: RRAGA-related cataract (strong, monoallelic autosomal, undetermined) PMID:27294265
- RS1: RS1-related retinoschisis (definitive, monoallelic X hemizygous, loss of function) PMID:9326935
- RTN4IP1: RTN4IP1-related optic atrophy with or without ataxia, intellectual developmental disorder, and seizures (definitive, biallelic autosomal, loss of function) PMID:26593267
- SAG: SAG-related Oguchi disease (definitive, biallelic autosomal, loss of function) PMID:7670478; SAG-related retinitis pigmentosa  (definitive, monoallelic autosomal, undetermined) PMID:9565049
- SALL4: SALL4-related Duane-Radial ray syndrome (definitive, monoallelic autosomal, loss of function) PMID:12395297
- SAMD11: SAMD11-related retinitis pigmentosa (strong, biallelic autosomal, loss of function) PMID:27734943
- SBF2: SBF2-related Charcot-Marie-Tooth disease (definitive, biallelic autosomal, loss of function) PMID:12554688
- SC5D: SC5D-related lathosterolosis (definitive, biallelic autosomal, undetermined) PMID:12189593
- SCAPER: SCAPER-related neurodevelopmental disorder and retinitis pigmentosa (strong, biallelic autosomal, loss of function) PMID:21937992
- SCLT1: SCLT1-related retinitis pigmentosa (limited, biallelic autosomal, undetermined) PMID:28005958
- SCO2: SCO2-related myopia (strong, monoallelic autosomal, undetermined) PMID:27052445
- SDCCAG8: SDCCAG8-related Senior-Loken syndrome (definitive, biallelic autosomal, loss of function) PMID:20835237
- SEC23A: SEC23A-related craniolenticulosutural dysplasia (limited, biallelic autosomal, undetermined) PMID:16980979
- SEMA4A: SEMA4A-related retinitis pigmentosa (limited, biallelic autosomal, undetermined) PMID:16199541
- SH3PXD2B: SH3PXD2B-related Frank-ter Haar syndrome (definitive, biallelic autosomal, loss of function) PMID:20137777
- SHH: SHH-related microphthalmia isolated with coloboma (definitive, monoallelic autosomal, undetermined) PMID:12503095; SHH-related solitary median maxillary central incisor (definitive, monoallelic autosomal, loss of function)
- SIL1: SIL1-related Marinesco-Sjoegren syndrome (definitive, biallelic autosomal, loss of function) PMID:16282977
- SIPA1L3: SIPA1L3-related cataract (limited, biallelic autosomal, undetermined) PMID:25804400
- SIX3: SIX3-related holoprosencephaly (definitive, monoallelic autosomal, loss of function) PMID:10369266
- SIX6: SIX6-related MAC spectrum (strong, biallelic autosomal, loss of function) PMID:24702266
- SLC16A12 (solute carrier family 16 member 12): SLC16A12-related cataract, juvenile, with microcornea (limited, monoallelic autosomal, dominant negative) PMID:18304496
- SLC24A1: SLC24A1-related night blindness, congenital stationary (strong, biallelic autosomal, loss of function) PMID:20850105
- SLC24A5 (solute carrier family 24 member 5): SLC24A5-related albinism, oculocutaneous (definitive, biallelic autosomal, loss of function) PMID:23364476
- SLC25A46: SLC25A46-related neuropathy, hereditary motor and sensory (definitive, biallelic autosomal, loss of function)
- SLC2A1: SLC2A1-related glucose transporter type 1 deficiency syndrome (definitive, monoallelic autosomal, loss of function) PMID:10980529
- SLC33A1: SLC33A1-related congenital cataracts and hearing loss with low serum copper and ceruloplasmin (definitive, biallelic autosomal, loss of function)
- SLC38A8 (solute carrier family 38 member 8): SLC38A8-related foveal hypoplasia with or without optic nerve misrouting and/or anterior segment dysgenesis (definitive, biallelic autosomal, loss of function) PMID:24045842
- SLC39A5: SLC39A5-related myopia  (strong, monoallelic autosomal, undetermined) PMID:24891338
- SLC45A2: SLC45A2-related albinism, oculocutaneous (definitive, biallelic autosomal, undetermined) PMID:24096233
- SLC4A11: SLC4A11-related corneal endothelial dystrophy with or without deafness (strong, biallelic autosomal, loss of function) PMID:24351571; SLC4A11-related corneal dystrophy, Fuchs endothelial (strong, monoallelic autosomal, undetermined) PMID:20848555
- SLC4A4: SLC4A4-related proximal renal tubular acidosis with ocular abnormalities (definitive, biallelic autosomal, loss of function) PMID:10545938
- SLC52A2: SLC52A2-related Brown-Vialetto-Van Laere syndrome (definitive, biallelic autosomal, loss of function) PMID:22740598
- SLC7A14: SLC7A14-related retinitis pigmentosa (strong, biallelic autosomal, undetermined) PMID:24670872
- SLITRK6: SLITRK6-related deafness and myopia (definitive, biallelic autosomal, loss of function) PMID:23946138
- SMCHD1: SMCHD1-related isolated arhinia/Bosma arhinia syndrome (definitive, monoallelic autosomal, undetermined) PMID:28067911
- SMOC1: SMOC1-related ophthalmoacromelic syndrome (definitive, biallelic autosomal, loss of function) PMID:19208380
- SNRNP200: SNRNP200-related retinitis pigmentosa (definitive, monoallelic autosomal, undetermined) PMID:19878916; SNRNP200-related retinal dystrophy (strong, biallelic autosomal, undetermined) PMID:29320387
- SOX10: SOX10-related peripheral demyelinating neuropathy, central dysmyelinating leukodystrophy, waardenburg syndrome, and hirschsprung disease (definitive, monoallelic autosomal, dominant negative) PMID:19764030; SOX10-related Yemenite deaf-blind hypopigmentation syndrome (definitive, monoallelic autosomal, undetermined); SOX10-related Waardenburg syndrome (definitive, monoallelic autosomal, loss of function) PMID:8911608
- SOX2: SOX2-related microphthalmia syndromic (definitive, monoallelic autosomal, loss of function) PMID:16145681
- SPAST: SACS-related spastic ataxia, Charlevoix-Saguenay type (definitive, biallelic autosomal, loss of function) PMID:10655055
- SPATA7: SPATA7-related Leber congenital amaurosis  (definitive, biallelic autosomal, loss of function) PMID:19268277
- SPG7 (SPG7 matrix AAA peptidase subunit, paraplegin): SPG7-related spastic paraplegia (definitive, biallelic autosomal, undetermined)
- SPINT2: SPINT2-related syndromic congenital sodium diarrhea (definitive, biallelic autosomal, loss of function) PMID:19185281
- SPP2: SPP2-related retinitis pigmentosa (limited, monoallelic autosomal, dominant negative) PMID:26459573
- SRD5A3: SRD5A3-related congenital disorder of glycosylation (definitive, biallelic autosomal, loss of function) PMID:20637498
- STN1: STN1-related cerebroretinal microangiopathy with calcifications and cysts (strong, biallelic autosomal, loss of function) PMID:27432940
- STRA6: STRA6-related syndromic microphthalmia (definitive, biallelic autosomal, loss of function) PMID:21901792
- STS: STS-related ichthyosis (definitive, monoallelic X hemizygous, loss of function) PMID:3032454
- SUOX: SUOX-related sulfite oxidase deficiency (definitive, biallelic autosomal, loss of function) PMID:34117075
- TACSTD2: TACSTD2-related corneal dystrophy, gelatinous drop-like (definitive, biallelic autosomal, undetermined) PMID:10192395
- TAF1A: TAF1A-related syndromic congenital cataract (limited, biallelic autosomal, undetermined) PMID:27878435
- TAPT1: TAPT1-related cataract (limited, biallelic autosomal, undetermined) PMID:27878435
- TBC1D20: TBC1D20-related Warburg micro syndrome (definitive, biallelic autosomal, loss of function) PMID:24239381
- TBC1D32: TBC1D32-related ciliopathy syndrome (limited, biallelic autosomal, loss of function) PMID:24285566
- TBX22: TBX22-related Abruzzo-Erickson syndrome (limited, monoallelic X hemizygous, loss of function) PMID:22784330
- TCF4: TCF4-related corneal dystrophy, fuchs endothelial (strong, monoallelic autosomal, undetermined)
- TCTN1: TCTN1-related Joubert syndrome and related disorders (strong, biallelic autosomal, loss of function)
- TCTN2: TCTN2-related Joubert syndrome and related disorders (strong, biallelic autosomal, loss of function)
- TDRD7: TDRD7-related cataract with or without azoospermia (moderate, biallelic autosomal, loss of function) PMID:21436445
- TEAD1: TEAD1-related Sveinsson chorioretinal atrophy (limited, monoallelic autosomal, undetermined) PMID:15016762
- TEK: TEK-related primary congenital glaucoma (definitive, monoallelic autosomal, loss of function) PMID:27270174
- TENM3: TENM3-related colobomatous microphthalmia (strong, biallelic autosomal, loss of function) PMID:29753094
- TFAP2A: TFAP2A-related branchiooculofacial syndrome (definitive, monoallelic autosomal, undetermined) PMID:31490282
- TGFBI: TGFBI-related granular corneal dystrophy, type I (definitive, monoallelic autosomal, undetermined) PMID:8136834; TGFBI-related Reis-Bucklers corneal dystrophy (definitive, monoallelic autosomal, undetermined) PMID:9054935; TGFBI-related Thiel-Behnke corneal dystrophy (definitive, monoallelic autosomal, undetermined) PMID:9054935; TGFBI-related granular corneal dystrophy, type II (definitive, monoallelic autosomal, undetermined) PMID:11923233; 1 more
- TIMM8A: TIMM8A-related Mohr-Tranebjaerg syndrome (strong, monoallelic X hemizygous, loss of function) PMID:31903733
- TIMP3: TIMP3-related Sorsby fundus dystrophy (definitive, monoallelic autosomal, loss of function) PMID:25766588
- TINF2: TINF2-related exudative retinopathy with bone marrow failure (definitive, monoallelic autosomal, loss of function) PMID:18252230
- TMEM114: TMEM114-related congenital and juvenile cataract (limited, monoallelic autosomal, loss of function) PMID:17492639
- TMEM126A: TMEM126A-related optic atrophy (definitive, biallelic autosomal, loss of function) PMID:22815638
- TMEM138: TMEM138-related Joubert syndrome (strong, biallelic autosomal, loss of function) PMID:22282472
- TMEM216: TMEM216-related Joubert syndrome (strong, biallelic autosomal, undetermined) PMID:20036350
- TMEM231: TMEM231-related Joubert syndrome (definitive, biallelic autosomal, loss of function) PMID:23012439
- TMEM237: TMEM237-related Joubert syndrome (definitive, biallelic autosomal, loss of function) PMID:14760273
- TMEM67: TMEM67-related Coach syndrome (definitive, biallelic autosomal, loss of function) PMID:16415887
- TMEM70: TMEM70-related mitochondrial complex V (ATP synthase) deficiency, nuclear (definitive, biallelic autosomal, loss of function) PMID:18953340
- TMEM98: TMEM98-related nanophthalmos (strong, monoallelic autosomal, undetermined) PMID:24852644
- TOPORS: TOPORS-related retinitis pigmentosa (definitive, monoallelic autosomal, loss of function) PMID:17924349
- TP63: TP63-related ectrodactyly, ectodermal dysplasia, and cleft lip/palate syndrome (definitive, monoallelic autosomal, loss of function) PMID:10839977; TP63-related ADULT syndrome (definitive, monoallelic autosomal, undetermined) PMID:11528512
- TPP1: TPP1-related neuronal ceroid lipofuscinosis (definitive, biallelic autosomal, loss of function) PMID:12376936
- TRAPPC11: TRAPPC11-related muscular dystrophy, limb-girdle (definitive, biallelic autosomal, loss of function) PMID:23830518
- TREX1: TREX1-related Aicardi-Goutieres syndrome (definitive, biallelic autosomal, loss of function) PMID:16845398
- TRIM32: TRIM32-related Bardet-Biedl syndrome (limited, biallelic autosomal, undetermined) PMID:16606853
- TRIM44: TRIM44-related aniridia (limited, monoallelic autosomal, undetermined) PMID:26394807
- TRNT1: TRNT1-related retinitis pigmentosa and erythrocytic microcytosis (strong, biallelic autosomal, loss of function) PMID:26494905; TRNT1-related hypogammaglobulinemia, short stature with microcephaly, cataract, and inner retinal dysfunction (strong, biallelic autosomal, undetermined) PMID:27389523
- TRPM1: TRPM1-related night blindness, congenital stationary (definitive, biallelic autosomal, loss of function) PMID:19896113
- TSC1: TSC1-related tuberous sclerosis (definitive, monoallelic autosomal, loss of function) PMID:18830229
- TSC2: TSC2-related tuberous sclerosis (definitive, monoallelic autosomal, loss of function) PMID:7581393
- TSPAN12: TSPAN12-related exudative vitreoretinopathy  (definitive, monoallelic autosomal, loss of function) PMID:20159111
- TTC8: TTC8-related retinitis pigmentosa (definitive, biallelic autosomal, undetermined) PMID:20451172; TTC8-related Bardet-Biedl syndrome (definitive, biallelic autosomal, loss of function)
- TTLL5: TTLL5-related cone-rod dystrophy (definitive, biallelic autosomal, loss of function) PMID:28356705
- TUB: TUB-related retinal dystrophy and obesity (limited, biallelic autosomal, loss of function) PMID:24375934
- TUBB2B: TUBB2B-related polymicrogyria asymmetric (definitive, monoallelic autosomal, dominant negative) PMID:19465910
- TUBB3: TUBB3-related fibrosis of extraocular muscles, congenital (strong, monoallelic autosomal, undetermined) PMID:10393037
- TUBGCP4: TUBGCP4-related microcephaly with chorioretinopathy (strong, biallelic autosomal, loss of function) PMID:25817018
- TUBGCP6: TUBGCP6-related microcephaly with chorioretinopathy with or without developmental delay (definitive, biallelic autosomal, loss of function) PMID:22279524
- TULP1: TULP1-related retinitis pigmentosa (definitive, biallelic autosomal, loss of function) PMID:9462750
- TYR: TYR-related oculocutaneous albinism (definitive, biallelic autosomal, loss of function) PMID:2511845
- TYRP1: TYRP1-related oculocutaneous albinism (definitive, biallelic autosomal, loss of function) PMID:19533799
- UBE3B: UBE3B-related blepharophimosis-intellectual developmental disorder (definitive, biallelic autosomal, loss of function) PMID:21567902
- UBIAD1: UBIAD1-related Schyder corneal dystrophy (definitive, monoallelic autosomal, undetermined) PMID:27382485
- UNC119: UNC119-related cone-rod dystrophy (limited, monoallelic autosomal, undetermined) PMID:11006213
- UNC45B: UNC45B-related cataract (strong, monoallelic autosomal, undetermined) PMID:24549050
- USH1C: USH1C-related Usher syndrome (definitive, biallelic autosomal, loss of function)
- USH1G: USH1G-related Usher syndrome (definitive, biallelic autosomal, loss of function)
- USH2A: USH2A-related Usher syndrome (definitive, biallelic autosomal, loss of function) PMID:25352746
- USP45: USP45-related Leber congenital amaurosis (strong, biallelic autosomal, loss of function) PMID:30573563
- VAX1: VAX1-related microphthalmia, syndromic (limited, biallelic autosomal, undetermined) PMID:22095910
- VCAN: VCAN-related Wagner syndrome (definitive, monoallelic autosomal, dominant negative) PMID:16636652
- VHL (von Hippel-Lindau tumor suppressor): VHL-related von Hippel-Lindau syndrome (definitive, monoallelic autosomal, loss of function) PMID:10533030
- VIM: VIM-related congenital cataract (definitive, monoallelic autosomal, undetermined) PMID:19126778
- VLDLR: VLDLR-related cerebellar ataxia, intellectual developmental disorder, and dysequilibrium syndrome, (definitive, biallelic autosomal, loss of function) PMID:18326629
- VPS13B: VPS13B-related Cohen syndrome (definitive, biallelic autosomal, loss of function) PMID:31580008
- VSX1: VSX1-related craniofacial anomalies and anterior segment dysgenesis syndrome (limited, monoallelic autosomal, undetermined) PMID:15051220; VSX1-related keratoconus (limited, monoallelic autosomal, undetermined)
- VSX2: VSX2-related microphthalmia with cataracts and iris abnormalities (definitive, biallelic autosomal, undetermined); VSX2-related microphthalmia isolated (definitive, biallelic autosomal, loss of function)
- WDPCP: WDPCP-related Bardet-Biedl syndrome (definitive, biallelic autosomal, loss of function)
- WDR19: WDR19-related cranioectodermal dysplasia (definitive, biallelic autosomal, loss of function) PMID:22019273; WDR19-related short-rib thoracic dysplasia with or without polydactyly (definitive, biallelic autosomal, undetermined) PMID:19430947
- WDR87: WDR87-related congenital cataract (limited, biallelic autosomal, loss of function) PMID:27878435
- WFS1: WFS1-related Wolfram-like syndrome (definitive, biallelic autosomal, loss of function) PMID:9771706; WFS1-related Wolfram-like syndrome (definitive, monoallelic autosomal, undetermined) PMID:23531866
- WHRN: WHRN-related Usher syndrome (definitive, biallelic autosomal, loss of function) PMID:17171570
- WNT3: WNT3-related tetra-amelia syndrome (definitive, biallelic autosomal, loss of function) PMID:14872406
- WRN: WRN-related Werner syndrome (definitive, biallelic autosomal, loss of function) PMID:8602509
- XYLT2: XYLT2-related spondyloocular syndrome (strong, biallelic autosomal, loss of function) PMID:26027496
- YAP1: YAP1-related coloboma, ocular, with or without hearing impairment, cleft lip/palate, and/or intellectual developmental disorder (strong, monoallelic autosomal, loss of function) PMID:24462371
- ZEB1: ZEB1-related corneal dystrophy, posterior polymorphous (definitive, monoallelic autosomal, loss of function) PMID:15384081
- ZEB2: ZEB2-related Mowat-Wilson syndrome (definitive, monoallelic autosomal, loss of function) PMID:16532472
- ZNF408: ZNF408-related exudative vitreoretinopathy (strong, monoallelic autosomal, dominant negative) PMID:23716654; ZNF408-related retinitis pigmentosa (strong, biallelic autosomal, undetermined) PMID:25882705
- ZNF423: ZNF423-related Joubert syndrome (strong, monoallelic autosomal, undetermined) PMID:22863007
- ZNF469: ZNF469-related brittle cornea syndrome (definitive, biallelic autosomal, loss of function) PMID:18452888
- ZNF513: ZNF513-related retinitis pigmentosa (limited, biallelic autosomal, undetermined) PMID:20797688
